Gene list: PMC5668942-supp Gr.216721.116 Supplemental Data S2.xlsx-Artery Tibial IR-TE-SRCAP INSR
Species: Homo sapiens
Database: Enrichr library Rummagene kinases
Study: PMC5668942
Set type: gene sets mined from supplementary tables of open-access papers
Resource: https://rummagene.com/

Genes (1881):
PHF14, HAND2, NAPEPLD, IL11RA, SUPT5H, SNX8, OLFML3, SUPT6H, HLA-DQB1, DDX46, RPTOR, NPM3, CEP70, RNF146, PELO, MTARC2, HLA-DQB2, PDE8A, SEMA6A, PHF21A, NUDT5, YPEL5, CCDC50, ABCC5, GPR68,
NOTCH4, PPFIBP2, RIN3, RRAGD, RXRA, SDHAF3, PLEKHG4, FOS, TBCD, ADAMTS1, ATP11C, TP53I13, MYO1D, GPRC5B, RGS1, RABGGTB, ADNP, ANKRD13D, N4BP2L1, NR2C1, RBM17, NAA25, TRABD, STARD13, RFX2,
CACNB1, TNFAIP6, STK38L, VARS2, ATP13A2, SMG6, DLG1, CRTC1, MMP2, PPP1R18, EFR3A, ARHGEF3, BHLHE41, UTRN, EIF2AK1, CRYZ, KLF6, ERN1, CABIN1, ALG8, LHFPL2, TMBIM6, HYAL2, PHF1, KDM7A,
RBM42, CAMSAP2, ANO8, HERC3, AKAP8, LRIG1, TIMMDC1, CTC1, BORCS5, ATF7, CREB3, CLASP1, PRKG1, MPZ, CSF1R, ANKS1B, CXCL12, NAV1, IVNS1ABP, TMX3, LRRK2, LAS1L, KCNAB2, WDR81, POFUT2,
KAT8, NPAS2, DNAJB11, ERG, EGLN2, NCBP3, CST3, FLOT2, MRTFB, CHMP7, IP6K2, JUND, PHACTR1, PARVG, RNPEP, TDRD3, HAPLN3, RASSF1, DHRS1, TSC22D3, CDKN1C, AGFG1, HOXC9, TRAPPC6B, SERPINE2,
RTN1, CDK9, DBNDD2, PEAR1, HIPK3, TIMM13, ANP32E, NCBP2, DIAPH1, PLPBP, P2RX1, ABCA2, CHD9, PHACTR2, NDUFAF6, VPS51, SMARCD2, MGAT1, ANO1, CCDC80, AOX1, ITGA6, LGALS8, GART, ERAL1,
RHOBTB1, LIN37, RNF166, ATF2, MRPL22, GLB1, PCDH1, TSN, ADGRL3, SPSB2, CHD6, PEG10, RSAD1, HECTD4, MXRA8, ENO2, AKAP8L, CPA1, SAMD4A, TTLL11, ARFGAP2, TUT1, CDADC1, MIDEAS, ITGB3BP,
ATP2B1, VIT, CWC15, ZNF142, PIANP, SLC20A1, THEMIS2, PCGF2, C1S, SLC39A6, CAB39L, H2AJ, ENPP2, RWDD3, ZNF775, AMOTL1, GCFC2, PSMA3, LYNX1-SLURP2, DYNC2H1, NGDN, DHX58, SMAD3, TACC1, SIK3,
AURKAIP1, LGI4, DYSF, PDLIM2, IL17RC, ACVR2A, GAB4, FBXO22, GBP3, EIF2S1, MIDN, HDAC8, LTBP3, EMC9, FSTL1, ADAM19, ME1, UBALD2, CENATAC, ATRN, MXD4, SESTD1, RGL2, SDC2, NT5DC2,
LONRF1, REEP2, SRP54, LRIF1, PPME1, PTPRB, MDC1, SLC7A8, ADD1, FRS2, GFER, EXOC6, COL27A1, ANKH, ACD, MBD5, ZNF740, S100A13, PAK3, CDH11, IMPDH2, SLC39A10, PDZD4, OGT, NBEA,
ANGEL1, ATOH8, NT5C, MBNL2, B4GALT2, IL10RA, HCFC2, NHERF2, NBAS, ACAP3, ATP6V1C1, MEF2C, RIC8B, MAGOH, DMTN, PIDD1, KDM3A, SEC24C, TBC1D10B, GALNS, AGBL5, FHIP1B, DHX32, CALML4, SLC25A46,
NSMAF, PDE1C, TMEM222, IDH3B, CEP57, DNMT3A, INSIG2, SLC27A3, MIEF1, CSF3, BCOR, FBXW5, SAT1, PCYOX1L, MCRS1, MAP3K8, CHTOP, GYPC, SETD2, VPS52, SNRNP25, TPRG1, FN3K, MCEE, PDE1B,
SLTM, AFAP1L2, COX7A1, DDX47, LDLRAD4, SIGIRR, CCND3, AP2S1, SCAMP3, AUP1, GDI1, SEPTIN4, SH3BP5L, CEP89, EPS8, THRA, UBXN1, RBPMS, CMTM4, KDM1B, EPG5, UBA7, MEF2D, RAB2A, SLC2A9,
STX3, CYP19A1, TRNAU1AP, ZNF691, SCPEP1, LENG8, GLIPR1, AMBRA1, TRIB2, TBP, BRSK2, PMEPA1, MYH11, PLSCR4, XPR1, QTRT1, AUTS2, MAN2B1, HYI, POLR1B, CLDND1, PAM16, SERTAD2, HCFC1, METTL22,
VPS13A, MEGF8, MX2, LAMA4, PCDH10, ABCA7, THYN1, LRP1, N4BP2L2, EPC1, AHDC1, TC2N, WLS, DAB2, FBXO42, DCAF1, VPS33B, EMILIN1, WDR33, ARHGEF10L, ZFAND3, CZIB, BMPR2, POSTN, AGRN,
TRIM47, PHF8, DGCR8, ULK3, CCDC61, MBOAT2, RTN4, VPS13B, AP3B1, TIFA, ITGA5, TCF25, MYL4, CRBN, ASAP2, SBNO2, WDR41, DNM2, USP11, TSPOAP1, VAMP4, MAPK12, MINDY3, CEP63, ERCC2,
ALDH1L1, TPM2, CHN1, CTTN, PPP1R3E, UCKL1, SMG9, PLA2G2A, PEX1, SLC52A2, NFKB2, NFKBIA, TBX2, CASK, MED23, RGN, FKBP10, SPTBN1, NFXL1, PPRC1, LARP6, FBXO32, CDK13, UBE3B, RARA,
TIAM2, EML2, ROBO4, LAMB1, TMEM237, FBLN2, HIPK1, GFM2, FAM120C, EMX2, GRK5, MUC1, FHOD1, PPP2R3C, IL18BP, WDR47, OSCP1, SPARCL1, CCNK, CD14, IGFBP3, DARS1, PITPNM2, VPS13C, SPSB3,
SH2D3C, SNX33, TRPC4AP, ARID2, UBE2Q2, CHD1L, PWWP2A, RAB5IF, POMC, TLE5, NIPA2, FER, STUM, TRIM33, TRAPPC13, ADARB1, PRPF39, RFTN1, ATP10D, SLC35D2, SLCO2A1, CA9, CHKA, ADORA3, EPB41L1,
PER3, DYNC1H1, ITGA1, PDE8B, FAM120B, ARHGEF9, PLEC, TCEA3, SIDT2, QDPR, MEPCE, ZXDC, RPLP2, MYBL1, FIP1L1, ZNF251, PLAA, NAA20, PICK1, ANKRD37, WWP2, DXO, GPATCH4, CNOT12, HNRNPH3,
SLC52A1, TAF10, LCN10, DMAP1, SLC4A2, CRTC2, SLC25A25, NPEPL1, HSD17B4, LMCD1, AXIN1, DGKG, MARK1, NTN4, ARID5B, CABLES1, NAGA, OSBPL1A, TNRC6B, SEC61A1, ABHD14A, IQSEC2, FCSK, ZBTB16, HIPK2,
TMEM80, ADCK1, KEAP1, SLC4A7, MFGE8, CFAP298, SKIC8, ZNF45, ZNF569, FPGS, PPP4R1, TSEN54, PPP1R9B, SMAP1, HOXD8, RAP1GAP2, BRD8, NR4A3, RABGGTA, PYCR1, USP36, FZD6, SRSF1, NXPH3, NLE1,
SARS2, NFATC3, MTMR10, PATZ1, LMBRD1, PALLD, PTOV1, CREB5, CFAP410, ATG4D, CKLF, MAPK7, KLC2, THBS1, NIT2, TEX261, MRTFA, PTHLH, ADAMTS9, CALCOCO1, POLG2, NUDT12, SESN1, NIN, LTBP4,
HLA-DMB, ATP2B4, ADAMTS12, GRAMD2B, RASL11B, TBX15, TSEN34, CAMK2D, WRAP73, HSPA14, ATAD2B, PDZRN4, ARHGAP10, HNMT, NPTN, RBBP6, OXLD1, ADAMTS2, USP40, PABIR2, GEM, ZBTB47, TELO2, UNC13C, CERS6,
EIF4E3, LRFN3, SAP18, CREM, SMARCA2, S100A16, KLHL18, COL1A1, GAS2L1, FBL, UNC119, BUB3, CCDC149, BRAP, ANKRA2, RYR3, CRACR2B, SYNM, TESK2, ACACA, WFDC3, ATAT1, TBL1X, ZNF664, VMO1,
APBB1, PLEKHA6, RECK, AP1AR, TGFBI, ZFYVE19, ZBTB1, CYLD, SCAF4, TRIQK, CDC42BPA, TUT7, CLDND2, WDSUB1, CDC42EP3, CUX1, DLG3, MXI1, ARIH1, RELA, MARCHF6, PPP1R7, PRKACB, NR1H3, PHF19,
ROM1, GOLGB1, RNF103, GYS1, LRCH4, FBXO28, SCAMP2, PHPT1, GBP2, ZNF580, ACOT8, DMD, HTR2A, COG1, ADPRM, FBXO3, SFT2D1, SIRT7, AKAP1, LCAT, RHBDD3, NCBP2L, DCP1B, LSP1, SEMA4D,
RAB8A, RGS4, CFD, NDFIP2, APRT, ZNF76, GLA, SEPTIN5, KLF3, SHMT2, PMP22, SETDB2, SERP1, SYBU, WASF1, UFSP2, TMEM184B, SLC6A6, ANXA6, CLEC10A, LRSAM1, ECI2, ESAM, RAB11FIP5, ITGB1BP2,
TAMALIN, SNRNP48, ACAD9, TLN1, SLC22A17, LYPLAL1, TP53INP1, ACAA1, NLRP1, PUSL1, MYO5A, PCNT, ACLY, LRP5, DEDD, IPO11, GNL1, TNNT3, PPP1R16A, IGHMBP2, LYNX1, PIP4P2, GAREM1, PPP2R2C, SEPTIN6,
RCN2, ASB1, MON1A, GALNT17, GMDS, MDK, METTL18, MTURN, ITGAE, CLN5, CNIH1, SLIT3, CKMT2, ATP5MC1, GUCY1A1, ARHGEF11, PLXNB3, ARAP1, NIBAN2, ZNF579, AKAP12, GADD45B, SELP, BSCL2, CLYBL,
EHBP1L1, TEPSIN, RNF40, ELP5, IGF1, INTS11, ADCY5, ERF, CYSTM1, NPDC1, PCOLCE, PLD1, MTA2, MYO1E, STX4, ARID4B, FAM20C, ERI2, ABCA5, PLXNA3, RPS6KB2, MYO18A, CYP1A1, P4HTM, ARHGEF25,
OSBPL5, MZF1, XPO1, NCSTN, TNC, TRDN, RNASEH2C, MBD2, MECP2, PLXDC2, PXN, KCTD3, MYOF, USP46, TGFBR2, FZR1, FOXK2, CPB1, CCDC180, MED7, ADAM15, HNRNPM, TRAPPC12, B9D1, CHI3L1,
LANCL2, BICD1, SOX12, GRTP1, TCEAL8, HSPB7, SPON2, FGF13, HMG20A, USP24, CORO1B, DPP7, GLRB, UNC45A, NDUFAF3, CLK4, CAP2, EML4, CLSTN1, UBE2I, DNAJC4, LYST, STX1A, MARF1, MSL1,
MSH6, PTPN6, TMEM165, MFSD8, ARGLU1, TSC22D2, YJU2B, MTMR4, ARRDC1, RSF1, ZNF318, CALM3, DDX42, CNOT11, INF2, LIPE, CPSF6, PPT2, GAB2, NAB2, DGKD, MTCH1, URI1, TXLNA, RUFY2,
CPZ, POGK, IFRD2, ISOC2, DCAF5, ZNF358, AGPAT3, PKD2, CEPT1, RBMS3, MTMR11, FBXO4, HLA-DMA, RPUSD1, RAI2, DDAH1, DENND2D, HDLBP, VPS26B, CPLANE1, CAMTA2, KTN1, CDK20, TMUB1, PLEKHA1,
FGFR1, RUSF1, LMNA, IQGAP1, C1QTNF3, RPRD2, RARB, BCAR3, DIPK1B, SPTB, RBM26, RTKN, DCP2, CALD1, ISLR, ST3GAL4, HLF, NPNT, VIPR1, LINGO1, TMEM38B, RFC1, PRKAG2, ZBTB14, NCKAP5L,
SLC66A2, SPARC, SQLE, TRIM35, TPK1, MERTK, ANAPC7, ACSL3, SLC22A23, RSRC2, GOLM1, FAM50A, PJA2, USP38, TNFRSF12A, SGIP1, NCDN, ST6GAL1, GIMAP5, TSPYL2, PCGF5, FKBP2, F8, GNPDA2, TCF12,
DIDO1, MB, TMEM63A, DUSP15, NLRC5, BBC3, PTK2, CDS2, UAP1, PTGER3, CDIP1, PNP, NMRK2, SHARPIN, ITGBL1, BBS1, JADE2, CNTNAP1, KMT2A, ARFGEF1, ZMYND11, MYO10, APEX1, IKBKB, DUS3L,
PDE4D, RPGR, NPC2, ARHGEF7, H2AX, CTDSPL2, CSTF1, TEDC1, GTF3A, TM6SF1, SLC19A2, ENTPD5, CDK18, MYCBP2, COPZ1, GSN, RER1, LEMD2, HSPG2, GCHFR, NECAB3, SMARCA1, ATIC, ACSF3, DNASE1L1,
RGS14, RBM24, MRPL55, TBC1D23, DCLK2, SLC35A1, DIAPH2, STXBP2, TIPARP, TTC7B, PIGQ, CHERP, MICALL2, PPP1R14A, COMTD1, DDIT3, ZMAT2, SCHIP1, WDR18, HSBP1L1, SLC38A2, APMAP, PDZD2, MBTPS1, PINK1,
PYM1, COL14A1, CMKLR1, PCNX1, CACNA1C, TYMP, LGR6, KLF2, LTO1, GET1, RRP12, NIPBL, HCFC1R1, ACAP1, GOPC, ANKRD13B, ENY2, MOSMO, LPAR1, FRY, COPZ2, XRCC4, CAV1, TENT4B, ADAMTSL4,
IGSF9B, ACAD11, HIC1, LOXL1, TSTD1, USP47, ARID1A, MAST4, PRRC2A, RB1, VASP, FANCL, RAB24, FASTKD4, SNX13, KANSL1L, GANC, SLCO2B1, NAF1, ITGB4, SREBF1, SEPTIN1, CABP1, ABLIM3, NKIRAS1,
FLRT2, SPTAN1, BRD10, COL1A2, HDHD2, ATXN7, STING1, SSH3, GPC4, TMCC1, TREM1, ZNF800, ARAP3, SEC23IP, YAE1, SCRN2, SACS, PLS3, WAPL, FAP, DCLK1, RASSF4, SCAPER, CAPN2, CCDC51,
PLCD1, SLC3A2, VEGFA, HYCC1, NPRL2, SLC25A40, DLC1, SETX, BCL3, IL16, HCK, RIT1, PLEKHM2, SLAMF8, IQCJ-SCHIP1, ARTN, TSTD2, ZMAT1, ENG, MTOR, ALDH1A3, GABRA4, ICA1, SMARCB1, FBXL19,
ZMYM2, COL6A3, EHBP1, ARMC7, PEX5, ARMC9, POMT2, ALB, MPP3, SLC4A4, PEA15, IL34, KAZALD1, MMP28, BIRC6, MYRIP, RBPMS2, CD2BP2, VAMP1, COL18A1, NPR3, CBY1, ABR, TRADD, TRPS1,
APP, ITPRID2, KCNMA1, INPP4B, CCS, HAUS7, CARD10, RASGRF2, PPFIA4, HEXB, ADHFE1, ZEB2, CD44, PPM1A, TMEM259, MSR1, OARD1, CTNNBIP1, CLMN, EEF1AKMT2, NUP85, EIF2B5, BNIP2, SNAPIN, FAM174B,
YARS1, TRAPPC14, MAPRE2, POLG, COASY, MTUS1, AKAP6, CASC3, MCUB, BOLA1, SYNGR1, BIN1, VTA1, MAMDC4, CELF2, RIPK3, METRN, MYO9B, KHNYN, PDE2A, GSTT1, TEAD1, TANC1, CWC27, CFL2,
CCM2, PTPN3, CBLL1, PPCDC, RNH1, DDR1, SLC15A3, PIAS3, RBM33, IER3, ARID5A, USP2, SLC12A9, CBLB, TMEM134, GUK1, SGCD, NAA30, PPP3CB, SH3PXD2A, FOSB, BRD1, LPCAT4, ARHGAP12, MYL6B,
UQCC5, COQ9, PAXX, DAAM1, FAM3A, FOSL2, HEMK1, IZUMO4, MEIS1, KDM5C, EPHB6, TRAPPC1, PPP6C, RCE1, TXNDC5, FYCO1, MORC2, NT5E, HMCN2, KANSL2, DDX5, YIPF1, AGER, MPDZ, CAMKK1,
INTS6L, SENP3, PIGO, CASZ1, HTRA3, SMAP2, IFT27, DDX17, TFRC, NFIC, CLDN15, SPATA7, KIF22, GFPT2, CARNS1, EHD3, LMO3, RIPOR3, AKT1, OCRL, WNK1, TMEM25, PHF23, ABI3BP, ACADVL,
ARHGAP9, VPS16, DPM2, ITIH3, DHX15, ASPH, EGFL7, TBL1Y, EBAG9, HELQ, EDRF1, AEBP1, C1QTNF7, SLC75A1, TEX10, PDK2, SKIC3, PRKACA, THNSL2, DUT, CRYAB, RNF144B, BCL9L, EIF6, COQ10A,
POLR1H, PON2, FOXP2, NID2, CDC25B, CTNNBL1, MARCHF5, CNTN3, RELT, ZFP28, SMAD6, SCAP, RBCK1, ATG7, ECH1, CPSF4, GLDN, EPHX2, CISD3, GPR108, DDX39A, ZC3H4, TYW3, SNAPC2, TNNC2,
DNAJB4, SENP6, GPATCH2, MMRN1, MPG, TNFSF12-TNFSF13, SEC14L2, MKLN1, ATL1, PRPF31, PTPA, CCNG2, UBP1, PPM1M, CTPS1, EPC2, TMED1, REV3L, PARP3, STK32C, U2SURP, ADGRL2, SF3A1, P4HA2, SMTN,
BATF3, EZR, GOLT1B, DRAP1, SULF1, UGP2, ANKRD10, MYL3, FGR, SIL1, PSMD11, UBN2, DTNA, MOB2, CRY1, ALS2, ANKRD39, ZBTB17, SLC35A2, MTERF2, ARSA, HDAC9, ZNF512, TET2, WASF3,
ALKBH7, PIP5K1B, CAPN3, L3MBTL3, KLF5, HECTD2, UCK2, TMEM150A, EVA1B, HR, DDX41, GSK3B, NR2C2AP, FRYL, SYDE1, ANAPC5, GMPR2, SP110, ECPAS, ABLIM1, SDHAF2, GLS, SNAP25, PCED1A, TCAP,
EML3, OS9, EMD, MAP3K12, RNF38, SRA1, DMXL1, CAPZB, HNRNPLL, NFKB1, TANK, TMEM51, CTSF, ZMYND8, CALHM6, PFKFB3, NCAM1, DENND2B, ZNF438, UROD, SART1, TRIM36, PARD3, PIK3R1, THAP2,
GMPR, CCNL1, TARBP2, PAXBP1, TP53BP1, MAPK13, ITGB2, CAPN5, PRRG1, CYTIP, BCAP29, RGS19, CAMSAP1, KMT5B, IDH3G, CELSR2, RASSF5, SCG5, MRC2, PAN3, PDLIM3, TMEM243, PITPNA, ACSF2, BUD23,
SLC1A5, TJP2, FAAP100, SQOR, PSMB10, INO80E, UQCC6, SLC5A6, ATXN1, CPNE1, HGS, CTNNB1, DYRK2, POMGNT2, APTX, NAV2, GRB14, STRN3, COL6A1, MGRN1, MDH2, RHBDD2, PRUNE2, ACTN2, PFKL,
OLFML1, AIF1, MMP19, BCAT2, EPAS1, FXYD1, MED10, ALPK3, SCN4B, P4HB, RNF167, OLFM1, EPS15L1, CIRBP, SOX5, TMEM126B, NEURL2, JTB, SRF, SLC25A24, SH3GLB2, GPBP1, IL17D, FAIM2, SPATA6,
TMEM141, DPP8, MCF2L, TMEM18, LIPA, PRRC2B, FREM1, BABAM2, MACROD1, ANKRD23, QTGAL, PPP1R10, FMC1, SHFL, CCN5, GBP1, DNAJA4, NXF1, SLC22A5, PPP1R35, SMPD1, DBP, MCOLN1, CDC37L1, ODR4,
SLC15A4, SLCO4A1, ZNF276, GSE1, KRT7, TLN2, OSGEPL1, ATP6V0B, TRAF1, USP53, PPP1CB, XBP1, PPP6R1, CAST, ARF3, PPP1R12A, NEXN, MIF4GD, TAF2, ZNF704, ABCB6, CD72, SPG11, CREBZF, ZFC3H1,
NT5DC1, CARMIL1, BCCIP, AIMP1, KCTD17, PSAP, CCR10, GNAO1, SIRT3, PYROXD2, NSD1, NR3C2, CYTH1, WRN, MSC, IFRD1, TRAF2, MX1, TNFSF12, KDM2A, COX14, ING3, FLNB, TBC1D10A, MAEA,
SH3D19, SAMD1, ABCA6, SIKE1, HARS2, COG5, TNIP1, SHOC2, PMM1, TOPORS, ZNF507, PTK2B, ZDHHC6, RUNX1, GDE1, SCARB1, POC1B, PFKFB2, RAB23, TTC32, SREK1, ZNF518B, SPIDR, BAMBI, VWA5A,
ULK1, CALM1, PER1, MKKS, RAP1GDS1, PRPF8, KLC4, ADAP1, SLC35F5, ACSS2, TRAPPC8, APBB2, ITIH1, ATF3, HAUS4, PLCD4, CENPT, TBCE, PRKAR1A, GRB10, ITPR1, ATP2C1, PXMP2, PNPLA7, SMIM29,
PPP6R3, DAPK1, PCYT2, SLC19A1, TMEM123, MAP2, LCP2, HDAC3, DCXR, IMP4, GTPBP2, CAD, HECTD3, DCN, CNNM3, CDH6, SLC44A1, LSR, GCN1, IRF2BP2, HUWE1, RNF149, CBLL2, HES6, SYNPO2,
UBR1, BCKDK, C1QA, DIPK2A, TSC2, MGP, CLK1, CTBS, PIGK, STK3, RAB30, LGR4, ACADM, POLB, MTR, SCFD1, PRDM2, MARCHF3, MCM3AP, AK9, ANKRD13A, MARCHF7, ATG16L1, HEY2, TNIP2,
VCL, LONRF3, UPF1, PLSCR1, MCM9, ARMCX4, HIRIP3, SAP30L, SMARCD3, NDRG1, PPP1R8, LAT, CNOT9, SELENBP1, SCYL1, FAS, NDRG4, SLC45A4, TNFSF13, ARHGAP6, RILP, RABGAP1, HDGFL3, ARHGEF40, DIMT1,
PDE1A, SF3B2, MLLT10, PPFIA1, SCARA5, PGAP6, MDFI, VPS39, POLR2H, MYOM2, LRP6, RABGAP1L, DHPS, DKK3, PHYHIP, TCEA2, CMIP, PRKAR1B, TMEM144, POLR3H, PKN1, RUSC1, KLF13, VPS9D1, SHROOM3,
DUSP23, MAP2K7, HSPBP1, PEX19, PDIA5, NEDD9, MBP, ITGA7, PTS, TTC7A, IL17B, FMNL2, EXOC4, STX6, LMF1, ARHGAP45, TRIO, CSTF3, MAU2, DAPK3, PCDH7, LRRC32, DDRGK1, PRMT6, TMEM135,
PRKD2, BCL6, NMNAT2, AMPD2, UBE2G1, SRSF7, NSD3, MKNK2, STAT6, PITX1, ALKAL2, ZBTB21, TRO, TRIM29, NR4A2, SNU13, GATB, PPP1R1A, CLEC4A, TNFRSF14, RGS5, DNAJA2, SEC16A, ST6GALNAC6, TMEM106C,
ZC3H13, PLEKHG5, DMKN, TRAPPC11, KPNA1, UBTF, REEP1, POR, FAM13A, JCAD, VPS8, TRA2A, CCNH, TESK1, FAAH, TUBE1, POLR3E, PSMA4, AAAS, SHOX2, NLGN1, SDF4, CLINT1, EBF1, FILIP1,
DRG2, SLC39A7, MAP3K5, LIMS2, CD81, WSCD1, RNASEH2B, SELENOO, EIF4G1, PHLDB1, ATP2A2, CAPN7, NTF3, ZNF148, GPR146, EIF2AK4, CEP170B, ALCAM, FMR1, TRIM27, CENPV, OXA1L, CYB561D2, DOP1A, SARM1,
UBE2D1, TRIP10, CD37, SORL1, INTS3, CNR1, PRICKLE1, CDC16, IGFBP7, FMC1-LUC7L2, HGF, ARRDC2, BAIAP2L1, ZNF248, KLHL29, PPIG, DLG5, TCEAL7, MRPL43, RNF41, ST7, ITM2B, NUDT16L1, NIF3L1, DDX24,
RFNG, UPP1, SH3BGRL3, ZG16B, DPYSL2, TTYH3, PIP4P1, DHRS11, CD47, PHF11, NSFL1C, ANAPC2, RTEL1, USP20, TSPAN12, CDC42SE1, TSPAN1, GET4, RIPOR2, FMNL3, S100A3, ZNF449, LETMD1, COL4A6, SH3GLB1,
MED31, DEDD2, PSMB4, GATM, PRKCH, MIGA2, NRF1, STIMATE, ARHGAP24, MOGS, HCCS, ZNF213, ZNF511, DGAT1, ACBD6, ABTB1, BAZ1A, GRIA3, CEP295, OCA2, WFDC2, DBN1, RNF123, PRICKLE4, HSF1,
MTSS1, CRY2, LST1, RNF217, PDZRN3, COL11A1
